Organism: Homo sapiens
Source: Rat Genome Database Pathway Ontology annotations
Evidence codes: EXP inferred from experiment; TAS traceable author statement

Genes annotated directly (13):
- ABCB1 (ATP binding cassette subfamily B member 1): EXP from SMPDB; TAS PMID:21048526
- ABCC2 (ATP binding cassette subfamily C member 2): EXP from SMPDB; TAS PMID:21048526
- ABCC3 (ATP binding cassette subfamily C member 3): TAS PMID:21048526
- ABCG2 (ATP binding cassette subfamily G member 2 (JR blood group)): EXP from SMPDB; TAS PMID:21048526
- AKR1A1 (aldo-keto reductase family 1 member A1): EXP from SMPDB; TAS PMID:19442138; TAS PMID:21048526
- AKR1C3 (aldo-keto reductase family 1 member C3): EXP from SMPDB; TAS PMID:21048526
- CBR1 (carbonyl reductase 1): EXP from SMPDB; TAS PMID:19442138; TAS PMID:21048526
- CBR3 (carbonyl reductase 3): EXP from SMPDB; TAS PMID:19442138; TAS PMID:21048526
- NOS3 (nitric oxide synthase 3): EXP from SMPDB; TAS PMID:19442138
- NQO1 (NAD(P)H quinone dehydrogenase 1): EXP from SMPDB; TAS PMID:19442138
- RALBP1 (ralA binding protein 1): EXP from SMPDB; TAS PMID:21048526
- SLC22A16 (solute carrier family 22 member 16): EXP from SMPDB; TAS PMID:21048526
- XDH (xanthine dehydrogenase): EXP from SMPDB; TAS PMID:19442138

Genes annotated directly: EXP from SMPDB (5):
ABCC1, NDUFS2, NDUFS3, NDUFS7, POR

Pathway: doxorubicin pharmacokinetics pathway
The pathway of processing - absorption, distribution, metabolism or elimination - of doxorubicin. Doxorubicin is used as a chemotherapeutic agent for the treatment of various cancers. Its use is limited by the serious cardiotoxic side effects it exerts. Genetic variations can result in changes in the availability of the drug.
Identifier: PW:0001565
Parent terms: is a doxorubicin drug pathway
